Zucchini yellow mosaic virus (strain California): curated Gene Ontology annotations
Source: UniProt-GOA
Evidence codes: ISS sequence or structural similarity

host cell cytoplasm (cellular component, GO:0030430)
- P18479 (Genome polyprotein): located in, ISS

host cell cytoplasmic vesicle (cellular component, GO:0044161)
- P18479: located in, ISS

host cell nucleus (cellular component, GO:0042025)
- P18479: located in, ISS
